neurodevelopmental disorder with microcephaly, ataxia, and seizures
Rattus norvegicus, Rat Genome Database disease ontology annotations

An autosomal recessive intellectual developmental disorder characterized by global developmental delay and early-onset seizures that has material basis in homozygous or compound heterozygous mutation in the SARS1 gene on chromosome 1p13.

Identifier: DOID:0070754
Synonyms: NEDMAS; SARS1-related condition; SARS1-related disorders
Parent terms: is a autosomal recessive intellectual developmental disorder; is a microcephaly
Evidence codes: ISO sequence orthology

Genes annotated directly (1):
- Sars1 (seryl-tRNA synthetase 1): ISO from OMIM; ISO from ClinVar PMID:25741868
